CellMarker 2024
Organism: Homo sapiens
Source: Enrichr
Each entry lists marker genes of a cell type.

Multipotent Progenitor Cell Undefined Human: CD52, IL3RA, CD38, IL2RG, THY1, CD34, CD33, CD44
Multipotent Retinal Progenitor Cell Retina Human: LIN28A, JAG1, GJA1, LIN28B, IGFBP5, TMSB10, PFN1, BMP7
Mural Cell Brain Human: RGS5, PDGFRB, FOXF2, SLC2A1, MS4A1, IL7R
Myeloblast Germ Human: CSF3R, LRP1, CSF2RA, CD33, FUT4
Myeloid Cell Bile Duct Human: CSF1R, CEACAM3, PTPRC, CD209, LAMP3, CD68
Myeloid Cell Breast Human: CD86, FCGR3A, CD274, THBD, ITGA6, CD1C, CD68, IL7R
Myeloid Cell Esophagus Human: CSF1R, CLEC4C, IL3RA, LAMP3, CD14, CD68, LYZ, TPSAB1
Myeloid Cell Intestine Human: CCDC88B, CD4, NLRP12, S100A9, LRRC2
Myeloid Cell Lung Human: CST3, MARCO, CD14, ITGAM, CD68, LYZ
Myeloid Cell Nasopharynx Human: MS4A6A, IL3RA, LAMP3, CD68, LYZ
Myeloid Cell Pancreas Human: ITGAX, CD14, FCER1G, ITGAM, CD68, CD33, FUT4
Myeloid Cell Stomach Human: FCGR3A, PTPRC, CD163, ITGAX, CD68, LYZ, S100A9, S100A8
Myeloid Cell Undefined Human: PECAM1, MPO, CD14, ITGAM, CD68, LYZ, CD33, FUT4
Myeloid Derived Suppressor Cell (MDSC) Liver Human: VCAN, S100A6, S100A12, S100A9, S100A8
Myoblast Muscle Human: PCNA, ID1, ID3, MYOG, CDK1, MYOD1, TTN
Myoblast Undefined Human: MEF2C, MYOG, SIX4, MYOD1, MSTN, PITX3, MYF6
Myocyte Undefined Human: MYH1, MYH2, MYH3, MYOG, MYO18B, MYOD1, MYH6, MYH7
Myoepithelial Cell Breast Human: ITGB1, MME, KRT14, SMN1, RPE65
Myofibroblast Breast Human: COL1A1, COL3A1, SDC1, VIM, SERPINH1
Myofibroblast Dermis Human: COL1A2, COL1A1, COL3A1, PDPN, CEL
Myofibroblast Esophagus Human: PLN, COL1A1, TAGLN, SERPINE1, CCN2
Myofibroblast Stomach Human: COL1A1, LUM, COL14A1, CAV1, THY1, DCN
Myofibroblastic Cancer Associated Fibroblast (myCAF) Pancreas Human: POSTN, TAGLN, TPM2, TPM1, MYL9, MMP11
Naive B Cell Liver Human: IL4R, PLPP5, TCL1A, MME, CXCR4, CD19, CD27, FCER2
Naive B Cell Spleen Human: IL4R, PLPP5, TCL1A, CXCR4, FCER2
Naive B Cell Undefined Human: IL4R, CD19, CD27, CD38, MS4A1
Naive CD4 T Cell Blood Human: LEF1, SOCS3, TSHZ2, MYC, SELL, NOSIP, TCF7, TIRAP
Naive CD4 T Cell Liver Human: LEF1, SOCS3, TSHZ2, MYC, SELL, NOSIP, TCF7, TIRAP
Naive CD4 T Cell Spleen Human: LEF1, SOCS3, TSHZ2, MYC, SELL, NOSIP, TCF7, TIRAP
Naive CD4+ T Cell Bile Duct Human: GZMK, GZMA, IL9R, CD40LG, CD69
Naive CD4+ T Cell Blood Human: LEF1, CD4, SELL, TCF7, CD28, S1PR1, CD27, CD3E
Naive CD4+ T Cell Undefined Human: LEF1, CD4, LRRN3, CD8A, SELL
Naive CD8+ T Cell Bile Duct Human: GZMK, CD8B, CD8A, GZMA, IFNG, CD69, GZMH
Naive CD8+ T Cell Bone Marrow Human: FOXP1, LEF1, NELL2, CD8A, SELL, TCF7, IL7R
Naive T Cell Peripheral Blood Human: CD4, CD8B, CD8A, SELL, CD27
Naive T(Th0) Cell Colorectum Human: LEF1, SELL, TCF7, CD28, S1PR1, CD27
Natural Killer CD56 Bright Cell Stomach Human: RRAD, MPPED1, XCL1, ETFA, FOXJ1, TRAPPC9, PLA2G6
Natural Killer CD56 Dim Cell Stomach Human: GZMB, PMEPA1, IL21R, KIR3DL1, KIR2DL1, KIR3DL3, KIR2DL3, S1PR5
Natural Killer Cell Adipose Tissue Human: FCGR3A, GNLY, KLRK1, NCAM1, NCR1, NKG7, KLRD1
Natural Killer Cell Lymph Human: CD2, GMNN, NKG7, TNFSF10, HAVCR2
